# HSF1-dependent transactivation

Organism: Rattus norvegicus
Source: Reactome, Enrichment Map gene sets
Note: members projected from human orthologs

Genes (24):
- Akt1s1 (AKT1 substrate 1)
- Camk2a (calcium/calmodulin-dependent protein kinase II alpha)
- Camk2b (calcium/calmodulin-dependent protein kinase II beta)
- Camk2d (calcium/calmodulin-dependent protein kinase II delta)
- Camk2g (calcium/calmodulin-dependent protein kinase II gamma)
- Crebbp (CREB binding lysine acetyltransferase)
- Cryab (crystallin, alpha B)
- Dnajb1 (DnaJ heat shock protein family (Hsp40) member B1)
- Ep300 (EP300 lysine acetyltransferase)
- Fkbp4 (FKBP prolyl isomerase 4)
- Hsbp1 (heat shock factor binding protein 1)
- Hsf1 (heat shock transcription factor 1)
- Hsp90aa1 (heat shock protein 90 alpha family class A member 1)
- Hsp90ab1 (heat shock protein 90 alpha family class B member 1)
- Hspa1a (heat shock protein family A (Hsp70) member 1A)
- Hspa1b (heat shock protein family A (Hsp70) member 1B)
- Hspa1l (heat shock protein family A (Hsp70) member 1 like)
- Hspa2 (heat shock protein family A (Hsp70) member 2)
- Hspa8 (heat shock protein family A (Hsp70) member 8)
- Hspb8 (heat shock protein family B (small) member 8)
- Mlst8 (MTOR associated protein MLST8)
- Mtor (mechanistic target of rapamycin kinase)
- Ptges3 (prostaglandin E synthase 3)
- Rptor (regulatory associated protein of MTOR, complex 1)

Identifier: 10186311
